# GARP complex

Organism: Candida albicans SC5314
Source: Gene Ontology annotations
Aspect: cellular component
Evidence codes: IBA biological aspect of ancestor

A quatrefoil tethering complex required for retrograde traffic from the early endosome back to the late Golgi and biogenesis of cytoplasmic vesicles.

Genes annotated directly (3):
- VPS53 (Vps53p): part of, IBA
- VPS54: part of, IBA
- VPS52 (Vps52p): part of, IBA

Identifier: GO:0000938
Synonyms: Golgi associated retrograde protein complex; VFT tethering complex; Vps fifty three tethering complex
Parent terms: is a vesicle tethering complex; part of Golgi apparatus; part of cytoplasmic vesicle
